Compound: WAY-632567
Species: Homo sapiens
Database: Probes & Drugs

Targets (4):
- HPGD (15-hydroxyprostaglandin dehydrogenase): biochemical pActivity 4.55
- HSD17B10 (hydroxysteroid 17-beta dehydrogenase 10): biochemical pActivity 4.8
- KDM4E (lysine demethylase 4E): biochemical pActivity 5.15
- SMN1 (survival of motor neuron 1, telomeric): biochemical pActivity 4.85
